shelterin complex
Macaca mulatta, Gene Ontology annotations

A nuclear telomere cap complex that is formed by the association of telomeric ssDNA- and dsDNA-binding proteins with telomeric DNA, and is involved in telomere protection and recruitment of telomerase. The complex is known to contain TERF1, TERF2, POT1, RAP1, TINF2 and ACD in mammalian cells, and Pot1, Tpz1, Rap1, Rif1, Rif2 and Taz1 in Saccharomyces. Taz1 and Rap1 (or their mammalian equivalents) form a dsDNA-binding subcomplex, Pot1 and Tpz1 form an ssDNA-binding subcomplex, and the two subcomplexes are bridged by Poz1, which acts as an effector molecule along with Ccq1.

Identifier: GO:0070187
Synonyms: Pot1 complex; Pot1-Tpz1 complex; telosome
Parent terms: is a nuclear telomere cap complex
Aspect: cellular component
Evidence codes: IBA biological aspect of ancestor; IEA electronic annotation

Genes annotated directly (7):
- TERB1 (telomere repeat binding bouquet formation protein 1): colocalizes with, IEA
- TERF1 (telomeric repeat binding factor 1): part of, IEA
- TINF2 (TERF1 interacting nuclear factor 2): part of, IEA; IBA
- TERF2IP (TERF2 interacting protein): part of, IBA; IEA
- POT1 (protection of telomeres 1): part of, IEA
- ACD (ACD shelterin complex subunit and telomerase recruitment factor): part of, IBA; IEA
- TERF2 (telomeric repeat binding factor 2): part of, IBA; IEA
